Organism: Homo sapiens
Source: Enrichr library Rare Diseases AutoRIF Gene Lists
Set type: genes associated with a disease
Resource: https://amp.pharm.mssm.edu/geneshot/

Genes (12):
- C2 (complement C2)
- GATA4 (GATA binding protein 4)
- GJA5 (gap junction protein alpha 5)
- KCNH1 (potassium voltage-gated channel subfamily H member 1)
- LAMB3 (laminin subunit beta 3)
- LMNA (lamin A/C)
- NKX2-5 (NK2 homeobox 5)
- NODAL (nodal growth differentiation factor)
- PPP2R5A (protein phosphatase 2 regulatory subunit B'alpha)
- SCN5A (sodium voltage-gated channel alpha subunit 5)
- TNNT2 (troponin T2, cardiac type)
- TTR (transthyretin)

Gene set: Progressive familial heart block type 2
